RAB38 (Homo sapiens): relations recorded in curated interaction databases

RAB38 interacts with A2M (IntAct) [PMID 32814053]; AGPAT1 (BioGRID) [PMID 33961781]; ALPI (BioGRID) [PMID 33961781]; APLNR (BioGRID) [PMID 33961781]; APP (BioGRID) [PMID 21832049]; AQP3 (BioGRID) [PMID 33961781]; BMPR1B (BIND/HPRD) [PMID 15761153]; BTNL9 (BioGRID) [PMID 33961781]; C9orf72 (BioGRID) [PMID 27103069]; DNM2 (IntAct) [PMID 32814053]; EZH2 (BioGRID) [PMID 36517590]; FFAR1 (BioGRID) [PMID 33961781]; FPR1 (BioGRID) [PMID 33961781]; GFAP (IntAct) [PMID 32814053]; GPR45 (BioGRID) [PMID 33961781]; ICAM2 (BioGRID) [PMID 33961781]; JPH3 (IntAct) [PMID 32814053]; LAMP3 (BioGRID) [PMID 33961781]; LRRK2 (IntAct) [PMID 31552791]; MBNL1 (BioGRID) [PMID 33961781]; MECP2 (IntAct) [PMID 32814053]; MFSD4A (BioGRID) [PMID 33961781]; NAXD (BioGRID) [PMID 33961781]; NDUFV2 (IntAct) [PMID 32814053]; NPTN (BioGRID) [PMID 33961781].
RAB38 interacts with OPALIN (BioGRID) [PMID 33961781]; PARP1 (BioGRID) [PMID 35013556]; PIGH (BioGRID) [PMID 33961781]; PINK1 (BioGRID) [PMID 33961781]; RAB1A (IntAct) [PMID 22939626]; RAB29 (IntAct) [PMID 31552791]; RAB32 (IntAct/BioGRID) [PMID 26186194, 28514442, 31552791, 33961781]; RIGI (BioGRID) [PMID 32513696]; SLC18A1 (BioGRID) [PMID 33961781]; SLC25A22 (BioGRID) [PMID 33961781]; SMAD1 (BIND/HPRD) [PMID 15761153]; SMAD2 (BIND/HPRD) [PMID 15761153]; SMAD3 (BIND/HPRD) [PMID 15761153]; SMAD4 (BIND/HPRD) [PMID 15761153]; SMN1 (IntAct) [PMID 32814053]; SMN2 (IntAct) [PMID 32814053]; ST6GALNAC6 (BioGRID) [PMID 33961781]; TGFBR1 (BIND/HPRD) [PMID 15761153]; TOR1A (IntAct) [PMID 32814053]; VSIG4 (BioGRID) [PMID 33961781].